Organism: Caenorhabditis elegans
Source: GTRD 18.06 (part 1 of 2)
Method: at least one ChIP-seq meta-cluster of the factor in the promoter, -1000 to +100 bp from the transcription start site

Bound genes (3530):
Y55F3BR.9, ipla-2, T04C12.21, hach-1, pfd-1, H13N06.10, 21ur-13076, dnj-14, tag-353, vps-25, F20H11.4, srz-42, C27F2.9, sls-2.5, Y92H12BM.1, rpl-18A, cup-16, R193.5, Y59C2A.2, 21ur-10768, H08J11.t5, sup-9, R11B5.4, T20D4.13, W09G10.t2,
Y75B8A.49, F21F3.7, C24F3.2, R153.8, his-42, ida-1, C17H12.37, svh-2, dyc-1, gyf-1, B0024.11, C05G5.7, ztf-18, F08G2.5, rps-13, maa-1, F48E3.11, agt-2, B0412.7, F09B9.t1, snr-3, denn-4, dap-1, rad-23, tos-1,
R04E5.9, sec-15, T23F2.10, smc-6, cyn-1, mrps-7, F53G12.16, F27C1.16, pix-1, erfa-1, hsp-3, pri-2, nrde-4, R11B5.2, nfi-1, F09D5.10, snt-2, Y65B4A.8, W10G11.t1, rps-15, cgh-1, F32D8.17, vps-60, B0280.22, him-4,
F14F7.6, T19C4.t1, knl-1, Y17G9B.5, F46C8.16, T07D3.12, hpo-35, pdhb-1, F44E5.16, C49F8.6, ptpn-22, madd-4, W01D2.9, 21ur-7304, Y54E10A.10, W09D6.t2, haf-3, T02C12.6, ints-5, C49H3.3, C10C6.8, egl-3, 21ur-12218, klp-13, ncs-3,
T04D3.5, F32A6.11, 21ur-10291, K01A12.9, cogc-3, F48F7.5, F17H10.1, intk-1, rheb-1, C06A5.3, idha-1, F39G3.3, F01G12.13, glel-1, K08F4.3, C52E4.16, rpl-30, Y37A1B.332, tag-65, F56E3.17, 21ur-11798, F10C1.16, atg-16.1, aka-1, 21ur-13468,
Y38F2AL.12, act-2, alg-1, W10C8.12, fbxl-2, F54D5.9, F32B4.t1, col-2, Y38E10A.24, Y71A12B.30, C53B7.8, C16A3.11, W04D2.7, T26A8.4, txt-14, Y116F11A.8, Y52B11A.3, fzy-1, 21ur-3019, D1007.20, F13C5.1, icd-1, mrps-28, sax-7, F28E10.13,
ahcy-1, 21ur-15210, npp-8, H41C03.3, nbet-1, fbxa-141, cyc-1, egl-44, F38B6.14, C37H5.15, C49A9.10, C02B10.71, E01A2.9, 21ur-13723, H06I04.12, vps-51, scc-2, dnc-1, 21ur-10562, 21ur-9975, Y39B6A.37, C54G4.11, fat-1, F47G4.13, T05A8.9,
citk-1, nrd-1, ric-19, anc-1, 21ur-14027, C49H3.14, T06G6.13, mrpl-17, C30E1.9, ZK682.10, Y32B12B.2, cogc-2, C41G11.20, C32A3.7, 21ur-11187, H12I19.115, F14B4.t2, K11H3.13, snu-23, C05C9.14, rbg-1, W01D2.3, F58A3.6, C14B9.15, twf-2,
C09H10.13, AH9.7, C33F10.16, gpap-1, lin-53, 21ur-9930, K09C8.t1, tmed-10, unc-40, F22B7.t3, Y48A6B.3, acs-19, F45E4.15, Y7A9D.t3, eelo-2, madf-10, dnj-12, vps-52, atad-3, T25C12.7, K09E9.10, imp-2, mup-2, T20F10.2, C09B9.t1,
C54H2.6, mrpl-23, F10C1.t1, F37D6.8, R12C12.6, F02D10.12, B0379.1, lev-9, cab-1, ddx-17, dpy-27, M7.15, mir-8196.1, F47G6.6, Y76B12C.3, 21ur-15068, 21ur-12859, 21ur-14011, crh-1, sec-61.A, nac-3, T28D9.1, rab-5, 21ur-5992, pkc-1,
eif-3.D, clec-126, K08D12.3, kbp-4, sucl-1, pck-1, C02B4.13, sec-3, C28G1.t1, mig-5, T02C12.8, rps-19, pxf-1, icl-1, srpr-1.1, cct-7, C36F7.11, T08G5.18, linc-5, Y50D4C.5, ama-1, T03F7.10, 21ur-7330, C42D8.t1, erp-44.1,
Y24D9A.9, C17H12.11, C05E11.9, pdtf-1, F47B7.11, 21ur-11989, swsn-4, K02B2.37, mlcd-1, F20D12.12, gid-2, K03H6.8, T08G5.3, T21B10.8, ZC506.1, Y39C12A.9, H08J11.11, 21ur-11026, ttx-7, Y71A12B.31, dyb-1, rplp-2.1, R160.11, E01H11.t1, C02F4.10,
nape-1, ZC190.12, dnsn-1, cdk-4, chc-1, Y104H12A.t1, hrpa-1, rpsa-1, ZK470.11, ipla-6, pas-4, ain-1, C04C11.5, Y57G11C.33, cmtr-2, citk-2, gfi-3, ZK524.4, dlst-1, Y39A1A.22, F40A3.1, T24A11.9, pld-1, F59C12.t3, VF15C11L.2,
sup-6, gob-1, F57G12.t2, spn-4, T01G1.7, R04F11.20, ttbk-7, Y67D8C.21, F43C9.7, C34H3.3, suco-1, mir-8192, scpr-1, csb-1, smy-2, K01B6.8, C54G4.12, W01G7.4, mdt-22, cwf-19L2, 21ur-6098, rpa-2, F36G3.2, simr-1, C43C3.8,
21ur-14347, 21ur-8660, gsr-1, 21ur-14023, misc-1, rpt-2, W02C12.4, 21ur-4907, T24B8.22, fau-1, B0034.8, mdh-1, F47D12.9, cel-1, gst-27, rps-5, C14B9.t1, F57G12.1, npp-6, F57B1.5, K09E9.9, fubl-2, sop-2, 21ur-8587, ife-4,
C37H5.16, hid-1, unc-27, C02B4.9, miz-1, B0393.10, F42G10.1, D1046.t1, rfp-1, rps-18, F28E10.1, emr-1, lfi-1, ZC477.4, spig-12, ben-1, Y39G8B.2, 21ur-7157, K01A2.3, F42D1.t1, E02D9.1, smu-2, cert-1, F58B4.10, C33A12.3,
srh-16, 21ur-9682, vhp-1, F52B5.9, T07E3.4, 21ur-7824, C31E10.10, 21ur-8889, F22E12.10, ima-1, spch-2, ZC518.6, linc-25, exos-4.1, 21ur-11752, F58H7.9, H09I01.2, 21ur-14523, T28D6.4, bop-1, myrf-1, F59C12.10, cpg-8, elb-1, C29E6.11,
C01C4.5, daf-31, wve-1, rsp-1, F29G9.12, aat-3, 21ur-14312, arrd-22, F52H2.1, erfa-3, lsy-22, WBGene00016041, F46G11.t2, T23G4.2, Y51H4A.939, ndrr-2, 21ur-409, 21ur-11143, T10B9.11, C03C11.8, mir-2, mcrs-1, 21ur-14788, Y44A6C.4, F16A11.13,
Y38C1BA.1, 21ur-12120, K02D10.8, rpl-12, shc-1, arrd-21, B0041.9, nspf-1, F27C1.17, 21ur-1581, T26E3.4, C04H4.3, mrck-1, dot-1.1, mab-5, unc-29, R107.5, F02D10.t2, ech-5, H03A11.6, C24H10.2, syd-2, C10H11.11, K04G2.15, rgs-6,
ZK484.11, atg-16.2, 21ur-13066, atg-18, fubl-3, F12F6.13, F26F12.11, rpl-15, 21ur-14516, ZC190.14, nmad-1, F54E4.10, B0403.10, 21ur-11631, C04A2.t1, Y61A9LA.10, cec-5, tlp-1, Y38F2AL.8, F45F2.10, F22B5.4, nuo-1, lsm-7, CD4.13, nucl-1,
stip-1, unc-60, K08E5.7, ccdc-12, fdgt-2, pcn-1, F16A11.5, ins-39, F43E2.1, akir-1, pgal-1, 21ur-5535, mtx-1, M01E5.8, C36E8.11, F22F1.t6, rnf-1, ttn-1, smg-1, JC8.17, F28C6.11, ZK265.11, F39B2.14, ubc-7, cdc-48.1,
chch-3, supr-1, acr-9, F49E10.12, F13C5.2, T02E9.15, swsn-1, T19C4.11, lsm-1, K11H3.11, F13G11.144, 21ur-12794, F56F3.11, 21ur-8200, ceh-38, flwr-1, T23F1.9, fce-2, T14G11.1, T06E8.4, Y82E9BR.30, Y75B8A.7, emb-4, wwp-1, tap-1,
tbc-14, R166.2, R07G3.10, cdap-2, rps-24, meic-1, zipt-7.2, fahd-1, 21ur-14253, nas-10, mrpl-37, pus-1, T13C5.6, K01A6.21, hmg-4, 21ur-2569, F49D11.t1, 21ur-8002, Y77E11A.7, WBGene00017915, vps-4, hst-2, C33D12.10, lpd-2, W06D4.3,
farl-11, vbh-1, ZK20.9, C42D8.14, W01H2.10, EGAP1.1, T28D6.13, vps-37, apa-2, tbb-1, 21ur-5470, atp-1, ZK593.14, C10H11.12, K04C2.8, kbp-3, nssp-19, Y59E9AL.36, C36F7.10, C09G9.1, mir-8209, F14B6.t2, EGAP4.1, gcc-1, ruvb-2,
EGAP3.2, asg-2, F25H2.15, F08F3.15, T22B11.6, ostf-4, knl-2, T04D3.t4, lsy-2, tasp-1, 21ur-8397, mtrf-1L, acs-4, T06D8.17, M03F4.12, arrd-18, rpl-37A, F48A11.4, Y69E1A.9, T23F6.3, zfp-1, oig-5, piit-1, C24F3.7, F22B3.16,
21ur-10710, 21ur-14878, F57A8.1, unc-76, K08F4.14, tofu-1, snrp-40.1, H01G02.3, gpa-7, acer-1, 21ur-944, C18H7.16, T05A6.10, 21ur-10061, C04E7.7, ehbp-1, abcf-2, lmd-1, AC7.3, sls-2.14, rpb-7, Y53C12A.3, erh-1, R153.4, pfkb-1.2,
R05D7.2, T21E12.6, F44E7.4, linc-44, lurp-1, cra-1, rpl-36A, ZC155.2, AH10.8, Y116A8C.9, mrg-1, C04C11.11, hum-5, alh-1, C17H12.31, hsp-90, vps-33.1, fem-2, K11D9.7, Y41E3.7, C34C12.12, tspo-1, 21ur-2366, W09C5.1, F25B4.4,
bir-1, txdc-9, jph-1, cnx-1, Y55F3BR.19, vha-14, linc-81, mai-1, C03H5.6, R06C1.4, rpl-41.2, let-70, K07C5.3, C15C8.11, 21ur-4225, twk-43, T04C12.24, R12E2.13, ZC412.t1, F42G8.16, Y105E8A.38, smrd-1, F15B9.10, dpm-3, eif-3.J,
21ur-1867, ppfr-1, F27C1.2, gakh-1, hlh-11, sir-2.2, T23C6.4, hrpk-1, T10B5.3, fipr-17, cup-2, efhd-1, aps-1, vps-36, lsy-12, uvs-1, WBGene00021126, T28D6.15, C17C3.22, sna-3, zip-11, ivns-1, cyn-10, snap-1, Y34D9A.3,
sec-5, F13D12.8, pck-2, T22C1.12, K08A8.4, F22B3.20, sek-3, Y37E3.29, rpn-11, linc-108, C05E4.16, nuaf-7, atat-2, F29B9.11, mtcu-2, Y43F8C.22, plag-15, C16D9.11, W01D2.7, hxk-3, 21ur-10433, W02H3.t1, ZK617.8, eef-2, ZK418.5,
algn-10, Y113G7A.t4, F26E4.14, R106.8, C10E2.7, C16D9.10, Y82E9BR.t1, sma-9, gmps-1, R07B7.20, C34F11.12, rbm-39, C14B9.13, C18B12.13, F15B9.t1, pqn-80, K09E9.11, R04F11.7, T28F2.2, K11E4.t6, C14F11.9, cdkr-3, F53H4.4, 21ur-1572, nuo-3,
D1081.18, snn-1, mrpl-12, zipt-9, M01H9.6, sri-5, K11H12.13, his-31, jhdm-1, rsp-2, F35D2.16, dhhc-4, C47G2.6, F13D12.10, M01H9.3, F37D6.10, C14F11.14, cmtr-1, rps-20, lem-4, pif-1, F28F9.15, B0513.4, dhhc-7, 21ur-4779,
ZK795.2, T09A5.16, 21ur-7281, his-37, Y49E10.36, rps-3A, 21ur-10581, pat-9, F22D6.14, F54E4.3, ZC8.6, H36N01.1, 21ur-15223, F55F1.11, F28E10.14, srbc-5, cpt-2, K05C4.7, psf-1, haf-6, ZC190.11, wip-1, Y71G12B.44, K10D6.21, C04G6.2,
rps-4, ZK688.5, cnnm-3, glb-8, sip-1, linc-92, hsp-110, B0495.9, linc-84, 21ur-5222, acl-1, nhr-32, cyn-3, 21ur-14806, C50D2.12, C04C11.23, Y67H2A.10, knl-3, Y15E3A.8, C28G1.9, hsr-9, sup-10, T01B10.10, M03C11.3, F52D10.12,
F28E10.10, prp-40, T28B11.20, F32A11.1, F26A10.26, 21ur-13559, noca-2, K07C5.11, C34H3.11, F25D7.9, Y41C4A.9, tif-1A, 21ur-8702, R04E5.8, C23H4.10, C28G1.2, oaz-1, rps-2, mrpl-45, F57B7.9, lgc-46, C25B8.9, abhd-5.2, gna-1, nra-2,
lin-40, F37F2.2, Y44A6C.1, fubl-1, fkb-1, Y25C1A.8, atg-9, tag-243, C49F8.13, par-1, linc-60, K08F11.7, lias-1, rpb-4, pdi-3, snx-13, T06D8.11, R07B5.11, nep-26, unc-54, T04F8.2, R12C12.13, arrd-20, cebp-1, nifk-1,
rsf-1, atp-2, ZK377.4, T28B8.1, ned-8, acr-12, let-858, F47D12.3, F02E9.5, W01D2.8, F55A11.1, F56F3.10, F08G2.13, T10B9.12, daf-10, cdl-1, rae-1, F58H1.15, sqv-1, nhr-1, C48A7.5, R13A5.16, T04D3.t2, dib-1, ppm-1.A,
M02F4.t2, ZC247.2, E02H1.1, 21ur-8766, nhr-255, sls-2.15, F12F6.17, cyn-7, 21ur-6891, cyp-25A4, C33C12.1, kbp-5, cyn-4, Y38E10A.22, W03C9.11, B0432.10, mir-53, arx-3, K11G9.9, mlk-1, taf-6.2, fbxa-90, mak-2, F49E10.20, F49D11.12,
ftt-2, syf-2, T27A8.8, F32B4.5, B0310.9, cox-14, D2096.5, F25H2.4, F56G4.6, F17H10.8, 21ur-5114, T15B12.t1, C54H2.10, Y82E9BR.3, H08J11.t3, pfd-3, M117.11, mfsd-13.1, Y41C4A.24, F29D10.7, Y39B6A.t9, ags-3, C41G11.18, C29E6.13, isp-1,
slrp-1, uba-2, gmeb-1, str-12, D1046.6, sec-62, seip-1, C51E3.12, Y38A10A.8, W09D12.5, T04F8.3, bpl-1, T10B10.11, W06B11.7, F54C9.17, ttc-37, pat-2, rab-39, sup-1, Y38A10A.10, B0310.7, C26F1.14, aps-2, R13H8.4, rde-4,
C13F10.1, F54F2.13, pbs-1, spcs-2, pdp-1, bcl-7, K11H3.9, R11H6.2, gpc-2, W06B11.9, Y37A1B.t1, T14F9.t1, pph-4.1, F32D8.13, pir-2, jmjc-1, hint-3, F55C10.9, F22B5.11, F18C5.14, B0041.8, K02G10.9, lea-1, F26D11.1, lis-1,
prel-3, acin-1, R13G10.5, F47B10.11, srh-2, C38C6.9, F13D11.19, rbd-1, K01G5.10, his-32, 21ur-10662, K07E3.1, ubc-6, K02C4.2, C05C9.10, ztf-14, tex-2, C18A3.12, 21ur-6139, eif-3.B, C05C9.11, T11F9.13, srdf-3, sel-9, W09D6.10,
mes-2, 21ur-6357, pnpt-1, clsp-1, F15A2.12, sym-4, cul-1, C24H11.12, abhd-11.2, T20G5.16, F01D5.12, vha-3, trm-2A, wts-1, C18A11.13, rabr-1, 21ur-8841, T02E1.2, C53C7.t1, F35F11.4, ari-1.4, mir-5549, nmat-2, 21ur-8216, F30F8.5,
T03F7.14, B0412.6, chk-1, serp-1.1, C40C9.16, unc-16, ears-2, T28B11.1, B0379.6, his-67, lrk-1, F13H6.14, C01G5.25, F43B10.5, 21ur-97, dpy-22, F31E8.8, cyc-2.1, dip-2, din-1, F44E7.9, T03G6.t1, F32B4.12, linc-27, F44A2.10,
xnd-1, E04F6.6, fbxa-153, mif-3, ufd-3, Y37A1B.337, F40B5.2, R173.7, rpn-5, vig-1, rab-1, D1037.1, cam-1, F09G2.14, F42C5.16, sea-2, lec-1, T06C12.16, bath-42, F26E4.16, mir-80, cox-4, hsp-60, 21ur-10884, wshc-4,
F33G12.9, ZK287.12, szy-20, eif-1.A, F25E5.8, T20B12.12, M163.20, WBGene00019083, Y46G5A.40, smu-1, F58D5.12, tbb-2, mir-90, C07A12.19, smc-3, Y47D3B.14, htz-1, xbp-1, pqn-51, linc-133, C28A5.t3, C02C6.13, W06A7.12, kin-32, mir-8201,
arid-1, C16D9.13, K02E10.10, F30H5.4, ipla-7, F32B5.9, unc-36, T28D6.10, pash-1, C14B9.t2, K01A12.t5, C26B2.7, Y39B6A.34, 21ur-6308, ubxn-6, Y105E8A.46, K09F6.10, Y55F3BR.17, 21ur-4851, pxd-1, aco-2, T28F3.5, T27D1.4, W06H8.5, H13N06.9,
M01E5.3, C39E6.12, W03F8.4, vdac-1, 21ur-8961, mec-12, R03D7.14, tlk-1, prx-19, C11G6.6, unc-11, lron-10, Y46E12BL.2, lin-35, B0212.t1, fbxl-4, ubc-9, ric-3, Y22D7AL.10, 21ur-6624, C14A11.9, F54A3.10, C02F12.t1, mex-1, spo-11,
hex-3, F41C6.11, Y37E11C.3, C15C7.12, 21ur-11359, D2021.6, ZK377.6, mev-1, ttll-4, Y37E3.20, F02H6.72, Y39G10AR.24, ergi-3, rps-28, symk-1, 21ur-4553, Y71G12B.37, F15G9.8, 21ur-13751, hat-1, clic-1, F44A2.t1, sls-2.8, C26E6.14, F13D11.9,
C06G1.t1, K11E4.10, C18B12.9, tin-9.1, B0496.12, F56F3.12, F22F7.7, gfat-1, F01G12.9, F34H10.7, Y39G10AR.9, 21ur-6463, F11A10.9, rpn-3, 21ur-9212, sec-24.1, baf-1, rpl-39, F43E12.2, tin-9.2, tram-1, zyg-1, git-1, B0379.7, pqn-20,
F09E5.18, F46G11.19, T14F9.13, zyx-1, F38B6.20, Y54G2A.58, F35B12.17, mans-3, asb-2, pqn-53, mpz-1, K07D4.2, C16H3.t1, Y37E11AL.14, B0250.5, R01E6.10, T19C4.19, eef-1A.2, K09C8.11, ndc-80, zip-4, rpl-8, W06B11.8, Y106G6E.7, let-504,
R01B10.7, F25D7.11, Y71D11A.7, idhb-1, T04C4.3, ant-1.1, mett-10, srrt-1, mib-1, F38B6.24, 21ur-1139, ddo-2, sap-140, C25A1.16, mir-56, H15M21.1, spas-1, Y105C5B.19, ret-1, col-71, M79.11, R11G1.7, glo-4, F17E5.2, Y116F11A.9,
F09C8.2, reps-1, F55A4.12, pkhm-2, dnj-16, dlk-1, H01G02.7, K09F5.6, F32E10.10, C25F6.6, F52D10.9, polh-1, F11C1.10, F30A10.16, icd-2, F31E8.13, rpl-5, M03D4.78, emb-5, 21ur-5520, F15G9.5, F21D5.7, 21ur-5966, ribo-1, T04A8.17,
mir-54, C04C11.16, F11H8.6, srpa-72, klp-7, C01F4.5, his-61, myrf-2, lpr-2, C02F5.10, T10H9.9, F16B4.5, F22G12.t1, phm-2, H06I04.3, pes-5, cla-1, F13H8.14, luc-7L3, sup-39, F43D2.13, timm-17B.1, 21ur-3310, 21ur-11826, hlh-1,
F29B9.14, 21ur-9621, ZK757.8, T22D1.19, linc-153, F31F7.5, Y38F2AR.16, ntl-11, C26C6.9, F55A11.11, T27A3.9, mdt-26, M163.11, ced-9, C17H12.32, brc-1, H06I04.9, D1005.4, K07C5.13, T27E4.1, 21ur-2586, 21ur-2072, R03G5.6, 21ur-8949, ZK265.10,
W09G10.t3, F29A7.4, B0244.14, gldi-2, crh-2, rpl-4, szy-2, Y34B4A.7, C32A9.4, eef-1B.1, T25C12.6, T06E8.3, T20F7.1, 21ur-13576, thum-1, F56A8.10, W09C5.9, 21ur-592, K12F2.3, M04B2.7, F57G12.10, T13H2.9, madf-2, C14B9.14, ZK377.11,
Y15E3A.13, F29C4.9, F58D5.t1, C34D10.1, F41D9.t2, 21ur-14704, 21ur-13616, cyn-8, sorf-1, Y87G2A.18, col-66, pde-4, T08A9.16, C06B3.6, F22F4.8, K11H3.t2, 21ur-3995, R12C12.5, T14B1.1, unc-50, K09E9.3, rpn-9, gly-5, F35B3.7, sam-4,
W03C9.9, insc-1, C30C11.14, F36G3.3, swsn-6, spk-1, mir-48, cash-1, lron-3, R04D3.t3, F21C10.10, Y50D7A.8, F40F8.5, H32C10.97, mig-17, F26A10.4, rpl-38, cnt-1, sec-61.G, F28F9.11, Y73F8A.5, 21ur-14317, Y76B12C.4, emb-1, B0273.112,
T10E9.8, K08B12.6, C15C6.3, M163.19, nlp-45, rund-1, coa-5, T18H9.9, ints-4, F54E7.11, sls-2.2, F52B5.10, ahr-1, nprt-1, C05D9.10, ddp-1, ZC443.3, ZC443.8, M79.14, aqp-2, nduf-11, K04G2.14, 21ur-13232, igcm-4, C43F9.14,
Y71F9AM.7, C34C12.8, 21ur-7583, rpb-12, 21ur-13227, tsp-7, Y53C12B.8, Y73B6BL.29, Y119D3B.24, R153.7, zen-4, madd-3, T10B5.4, ZK353.3, mma-1, 21ur-15444, sar-1, ptl-1, tre-1, F53C3.6, F13H8.2, T04A8.8, ekl-1, F29G9.11, F32B5.7,
cox-5B, nol-53, C18B2.2, F10E9.7, C32D5.11, F53B2.15, C29F7.t2, 21ur-14338, F56F3.t1, R07E4.5, F59C12.9, F09B9.7, otub-2, mtm-5, lin-36, sas-5, 21ur-2361, F44B9.11, R05D7.3, T27E9.2, acs-2, C07H6.18, sup-7, ppgn-1, C56E6.14,
K08F11.6, M142.5, swp-1, 21ur-7817, T25F10.9, F10E9.4, T05A12.3, ZC404.17, ZK867.19, nsph-1.2, cpsf-1, ngat-1, Y55F3BR.1, F09E5.11, usip-1, sax-1, nurf-1, pbs-3, ZC504.9, pde-2, F07C3.14, Y53F4B.48, 21ur-14129, 21ur-15624, F26D10.22,
C04A2.11, Y39B6A.43, ZK377.9, W02H5.17, rpl-37.1, 21ur-4913, D1086.3, Y54F10AM.12, C08F8.9, T25D10.7, F10G8.12, F52D10.7, mrp-2, C30E1.t1, 21ur-5229, vha-15, C03A3.8, hyl-2, eaf-1, aly-2, K01A11.3, npp-12, snpc-4, 21ur-13233, K05B2.2,
R04F11.2, acy-1, tag-342, C46C2.2, C09H10.5, lpd-7, F49C12.9, T26C11.4, 21ur-8457, sti-1, F58H1.23, jtr-1, R04F11.23, Y38F2AR.14, ztf-7, H21P03.7, tig-2, zig-7, R153.3, mom-5, thoc-7, calf-1, mccc-1, C27H5.9, F11D5.32,
F41D9.15, tag-124, 21ur-11363, prp-18, M03B6.1, R05F9.14, T28B11.18, R10E11.10, T28B11.17, gly-12, WBGene00195249, 21ur-8056, sor-3, H37A05.5, F27D4.4, ZK632.9, lin-59, anr-38, F35H12.1, T10E10.11, cox-6C, rcor-1, F58D5.11, lin-23, epn-1,
pqbp-1.2, vha-9, T16G1.18, col-157, C14H10.2, T19C4.16, F37F2.4, 21ur-5024, mep-1, tbc-18, pdi-6, C55A6.10, 21ur-15024, C24G6.12, snf-11, tpan-1, F54C4.4, 21ur-15670, ddx-15, ncs-2, try-3, rpl-32, rab-8, E01G4.3, bigr-1,
T28D6.5, ZK858.6, mrt-2, apb-1, nasp-2, drr-2, wrm-1, gpr-158, C34H3.12, R11.t2, Y74C9A.6, T14B4.t1, mrpl-15, dnj-13, E01G6.5, T07H6.t2, DH11.5, maph-1.1, ZK970.10, Y24D9A.6, Y17D7B.7, R08D7.5, nhr-87, ift-81, C52E4.18,
rps-27A, rpl-7A, rpl-24, ubr-5, F09F7.6, pafo-1, T04C12.18, T19E7.26, F10E9.5, gpa-1, 21ur-6645, F47G6.t1, F33C8.7, rpb-3, mrpl-49, spig-16, F43D2.12, F43C11.6, F55F10.1, npp-18, F28D1.13, C26F1.3, gab-1, ZC412.12, H04D03.5,
gtsf-1, F59C6.15, M117.12, Y116A8C.50, pmlr-1, tipn-1, F54C9.16, pole-1, M163.14, T06D8.9, ZC13.1, T08B2.13, anr-3, ufd-2, epc-1, ZK20.8, C43G2.t1, hrpu-1, F13H6.18, nduf-2.2, efl-1, F43C9.8, col-63, F54D11.4, pir-1,
21ur-14161, ceh-39, sbt-1, C27H6.10, rpl-29, dad-1, Y39E4B.6, rocf-1, K09F5.10, gcy-28, eif-2beta, F38E11.10, pfn-2, taf-4, islo-1, H01A20.4, 21ur-6651, math-33, F01D4.5, F13D11.14, ccz-1, madf-11, imb-1, calu-1, bath-36,
21ur-12603, F01G4.6, rps-27, trap-3, 21ur-13636, D1005.10, C31H2.5, 21ur-12242, C18A3.14, C08D8.6, Y37A1B.336, vab-1, R04F11.t1, unc-80, nra-4, mdt-1.2, C33A11.t1, his-59, 21ur-10426, drap-1, Y119C1A.1, Y54G11A.17, 21ur-6742, snr-1, rsl-24D1

Factor: lin-39 (Homeobox protein lin-39)
